Factor: ZBTB5 (zinc finger and BTB domain containing 5)
Species: Homo sapiens
Database: ChIP-Atlas target genes
Method: ChIP-seq peaks within 1 kb of the transcription start site, averaged over public experiments; at most 1,000 genes are listed

Genes ranked by mean peak score (1000):
ZSCAN30, EXD1, CHP1, H4C12, H4C11, STX3, GFOD2, NDUFB7, IMP4, VMA22, H2BC4, H2AC6, H4C3, MED15, ZYX, FAM131B, H4C8, ACTL6B, ATG10, WRAP53, ENOSF1, TPRKB, KATNA1, H4C9, DHCR24,
EVI5, DDX5, C14orf119, ACIN1, ART5, H4C15, H4C14, ULBP2, H4C4, SP5, SERPINI1, PDCD10, PNKD, AAMP, H4C2, TEC, CTDSP1, ZNRF2, RPUSD1, CHTF18, TENT4A, DDA1, MMP15, PTPDC1, TMEM102,
RMDN2, H4C5, SUN2, TMEM160, SPATA1, GNG5, RPS16, ALAD, STPG1, NIPAL3, TMEM191B, GIPC1, WNK1, NT5DC2, MCCC2, ZNF7, HIP1, C2CD2L, ASAH2B, RIC8B, EMC9, PPDPF, CTU1, THEM6, ETFDH,
C4orf46, VPS26A, PIP5KL1, TP53, MEN1, TXNIP, PKIA, ASB6, ZNF57, STT3A, NBN, ASCC2, SLC39A8, TESC, PRR36, UQCC5, MAPK1, FLOT1, VCF2, NUCB1, TMEM191C, COMMD5, SANBR, RGS9BP, ANKRD27,
ANXA6, GLB1L2, ELL2, GTPBP3, ANO8, NAPRT, PEMT, CSPP1, TRIP12, FBXO36, RAC2, TST, MPST, MAD2L2, GMPPB, ESCO2, TBC1D5, CHAC1, TMEM64, TOLLIP, SNRPD2, QPCTL, POU6F1, BCAR3, SPSB3,
RPS27A, CLHC1, DDX56, BMS1, SLC27A1, CLSTN1, FKBP4, PRR14, KLF6, ZNF583, DCAKD, CSTF1, AURKA, CUL7, KBTBD8, UNKL, RBMXL1, KYAT3, ARL4A, ZHX1-C8orf76, ZHX1, CRADD, TSEN34, MBOAT7, JMJD1C,
CNOT3, TIMM17A, PDAP1, BUD31, SCOC, WDFY3, DUSP5, LSM2, DENND2C, ERF, TSNARE1, NCOA7, MPND, SLC2A8, PDK3, MAPRE1, IST1, TXNDC12, BTF3L4, GDPGP1, CIB1, OR1F1, DNAJB4, ABR, ATRN,
MVK, STARD4, HES1, PNMT, CIC, ZNF548, FAM162A, MIX23, WASL, PIK3R3, SLC35E2A, YBX1, HNRNPUL1, PCMT1, WNK4, TTC6, FOXA1, TSSC4, BIRC6, SSX2IP, OGG1, LYST, ATG101, NIP7, COG8,
TARBP2, SETD1A, WDR74, CMTR2, BRPF1, FAM193B, AP1G1, SPATA24, OS9, PRICKLE4, FRS3, TMEM256, ADARB1, KAT7, SKA2, PRR11, PPM1B, MTR, ATP6V0A2, MAPKAPK3, CISH, MTRNR2L2, WDPCP, MDH1, CASP3,
NR6A1, CTR9, PTK2, TMEM168, MTHFR, SFSWAP, ZNF792, SPATS2, SIRT4, ZNF76, PNPO, PAQR4, CENPN, BMPR1A, HGH1, DPF1, PPP1R37, LAPTM5, RPN2, MROH8, NDUFB1, CPSF2, SLC26A4, PGBD4, EMC7,
ATXN2, PSMC3, PKN3, TOP3B, TMEM116, ERP29, B3GALT4, MED16, UFD1, CDC45, PIAS1, RGCC, N4BP2, NUP214, YTHDF2, ANKRD13A, SLC7A8, DOHH, NME4, ZSWIM7, TTC19, SF3A1, CCDC157, RRM2, NUTM1,
NOP10, STAT2, SLX1B, SLX1A, BOLA2B, BOLA2, DDAH2, CDON, ZAR1L, BRCA2, CYP4F11, PDXDC1, UBE2T, SPATC1L, PTPMT1, CELF1, PRKCI, MYL12B, BABAM1, POLG, WDR89, ZC3H7A, TIGD5, EEF1D, SMARCE1,
NOM1, SDHD, UROS, BCCIP, MSRB1, RAD51AP1, FERRY3, ALDH4A1, KIAA1586, TMEM184B, EIF3B, BOLA2-SMG1P6, RAB38, RNF24, NEK2, GBA1, WASF2, H3-3B, ZNF300, SLC1A4, KLK8, TSPOAP1, FBXO8, CEP44, KMT2A,
PTDSS1, MTERF3, DENND3, PIP4P1, L3MBTL1, CDIPT, LUC7L2, FMC1-LUC7L2, FMC1, BRD7, SACM1L, YY1AP1, DAP3, HDAC2, MXD1, TARDBP, TCP11L2, DGAT2, CDK16, PRDM10, STIL, GNB2, UQCRC2, C21orf91, RUNX1,
H2BC5, BMAL1, OPLAH, ALDH2, SPG7, EED, GP1BB, PPIL2, PSIP1, NOL8, CENPP, FLCN, PPP1R13L, POLR1G, ARFGEF2, DVL3, GPR137, MKNK2, ZNF596, C12orf57, WASHC2C, CFAP418, SELENOW, FAM53C, CDC25C,
TADA3, SS18, ARPC4-TTLL3, ARPC4, METRNL, ARF4, TMEM91, MTRNR2L8, GID4, B9D2, ATPAF2, TMBIM6, ATP8A1, TIGD6, HMGXB3, NUP58, TMEM248, SLC35E2B, MOB1B, MRPL40, FNTA, RITA1, DDX54, MYL12A, PRAME,
HARBI1, ATG13, DNAAF3, SRI, LASP1, ZCCHC24, CHMP3, AKAP9, DDIT4, NADK2, LZTR1, ECE1, RPSA2, PMVK, LSR, SIRT5, FUS, CRKL, LRPPRC, LDLRAD2, FOS, VPS37C, THAP7, MCUR1, H1-10,
TMEM98, PAXIP1, NRDC, PHF19, BZW2, ANKMY2, UTP18, MBTD1, USP17L5, USP17L30, USP17L29, USP17L28, USP17L27, USP17L26, USP17L25, USP17L24, DRC11L, DEPDC1, HIRA, GSTO2, MVD, TRUB2, SOD2, MED11, COQ4,
OXR1, TLCD1, WDR82, TOMM20L, ACTL10, SCN9A, UFSP2, DPP9, GABPB2, MPV17L2, MYO10, ATP5MC1, GSK3B, UBE3C, STK35, MON1A, UBE2B, CDKL3, ZFAND3, TAF15, CNOT1, NDUFS7, METTL26, ZFP14, VARS1,
TAL1, INVS, ERP44, DNAJC9, WTAP, BCL6, MYNN, CD99L2, PPP5D1P, CALM3, NUCKS1, RNASEK, NFIX, ADGRG1, POLDIP3, DST, CFAP221, BEND6, NPAS4, PFDN4, NDUFA2, IK, KNL1, THOP1, HSPE1-MOB4,
HSPE1, HSPD1, QTRT1, ATAD2, RNF40, CFAP119, SPACA6, ZNF143, P2RX6, NUP155, FABP6, ARL1, H2AC11, ACP5, MRPL27, EME1, KLHDC7B, ZNF219, TBX1, NCSTN, COPA, ILF2, ASH1L, GYG1, IFT70B,
KCNG1, BNIP3, HMGCR, GPR108, ZCCHC3, UNC13D, MARCHF2, H1-4, PPP6R3, NICN1, ZNF43, PDXK, H1-2, SYCE2, PRPF40A, ARL6IP6, GAGE2C, GAGE2B, GAGE2A, RAET1L, MECOM, RAP2C, ATF7-NPFF, ATF7, HSP90AB1,
CMSS1, TMEM121B, SPRING1, RNFT2, NECAB3, SLC25A45, CD164, MAT2A, CAPZA2, DEPTOR, SMARCC2, H3C12, VPS33A, RNF32, SKIL, CEP192, RAB33B, DCTN4, SNRNP35, DCLRE1B, AP4B1, FBXO33, TADA2B, SPINDOC, TMEM86A,
NRSN2, MEAK7, HYAL2, DNAJB12, CACTIN, ZC3H10, POLR2J3, GRIPAP1, SKOR2, DLL3, DMBX1, YPEL1, ISL2, RAB5B, ELOVL5, ABCA3, PIN1, H2BC13, H2AC13, FBXO31, YJU2, GTF2H3, EIF2B1, RIMBP3C, RIMBP3B,
POLR3E, ATXN7L2, BAG6, ZC3HAV1, H2BC11, UBXN8, UBE2L3, PRMT5, HNRNPA2B1, CBX3, B4GAT1, BRD2, NOCT, KCNAB2, COQ10B, CMIP, TIMM22, GSTA4, ZDHHC5, UQCRH, TTLL7, PRMT1, LRRC41, LRIF1, SHF,
MCOLN1, KIAA1958, DUXB, HSDL2-AS1, ALKBH7, ARL17B, ARL17A, PWP2, LOC102724159, KCTD9, CDCA2, RHBDD3, EWSR1, RTN4, PPP1R3F, SEPTIN11, MLH1, EPM2AIP1, ZNF530, RCC1, IFT52, HNRNPA1, CBX5, ARHGAP9, SDF2L1,
TLE4, MESP2, GARS1, TLE3, FZD1, SNX12, DLGAP1, SNW1, SMAP2, SEH1L, TFPT, PRPF31, MFAP1, RHOT1, SZT2, MED8, WASHC5, TTI2, NSMCE2, HOXB9, ZSCAN25, SCRIB, IL1R1, TRPT1, RPL19,
NUDT22, TMEM260, PPFIA3, OARD1, NFYA, GRAP2, C19orf73, PRR13, AGRN, NDUFS3, KBTBD4, DISP3, SYNCRIP, SGK3, PARK7, LRCH4, FBXO24, ASAH1, TRMT2A, RANBP1, TUBB4B, STARD10, NFE2, COL6A1, VPS54,
CASS4, MIER3, FAM43A, MYO9B, MAN2A2, HAUS8, ADGRL1, NUDT8, DNAJC16, MFHAS1, ATP5F1E, ZNF282, SLC35B1, RRP1B, HSF2BP, GMPS, MGRN1, LOC100287896, LIPT2, DBI, C2orf76, TMEM259, MDM4, TRMO, TCTN1,
GALK1, LYRM1, DCUN1D3, TDRKH, RPL5, HTRA2, CLPX, PDIA4, CCDC187, SPRR2D, KLF4, CEP85L, RBM28, PRCP, POLR1B, ERO1B, DDIAS, SBDS, CDK6, PDE12, ARMC8, ZNF335, EPC2, SSBP1, SLC38A1,
SYBU, ABCF2, SMC3, NARS1, IQCH, DPY30, ANKRD36C, AAGAB, RPS15, HPN, SPAG4, DCBLD2, BTN2A2, AURKAIP1, NHLRC2, FBXW5, DCLRE1A, C8G, TPBG, H3C2, MAP1LC3B2, TRAPPC6A, STX1A, FAM227A, CBY1,
BLOC1S3, GDF11, PLK3, MSH4, GPSM1, RAVER1, CDK5RAP1, TGM2, TBL3, HIC2, DLAT, CCRL2, TIMM9, SUOX, RANBP2, PTCD3, POLR1A, KIAA0586, AP3M2, ETFB, DYNLT2B, MAP2K7, C3orf86P, SUMO3, SOD1,
RAB3IL1, FAHD2A, OBSL1, INHA, ERCC1, AP1S1, SLC35A2, RPS8, RIMBP3, PAK1IP1, C6orf52, OCIAD1, HDAC6, ERAP1, CASC3, SEC24C, UBE2I, TK1, RFX1, PCNA, MTIF2, CDS2, ANXA2R, AGO3, CLIC2,
AIRIM, ZNF292, POGLUT3, TP53I3, THUMPD3, PLEKHA4, SAMD4A, ZNF846, SYVN1, SGPL1, PLEKHA8, NADK, ZNF391, USP17L18, USP17L11, SPC25, RPS29, PPIA, DGCR8, RBSN, MTFR2, DNAJB14, LCTL, IVNS1ABP, GRTP1,
AGA, MARCHF6, CENPF, PANK4, PA2G4, FAM227B, DTWD1, CCDC97, TNPO3, SNRPD3, RFX5, GUCD1, AP3S2, ABHD16A, SUPV3L1, SLC2A12, HTR5A, SMN2, SMN1, RSPH14, CHEK1, BNIP3L, RBM48, PEX1, NDUFAF6,
ELP3, C22orf39, SDE2, MICOS10-NBL1, MICOS10, KLHL20, COMMD6, TSFM, TMEM35B, SUZ12, RFC2, MRPL58, KLHL12, CHCHD3, ANAPC10, ABCE1, ERMAP, TOMM40L, WRNIP1, RALA, HNRNPH1, RIMOC1, ADNP, SS18L2, SEC22C,
PLK5, MDM2, KRABD2, SACK1E, CSNK1A1, ARID4A, ZNF396, PRR19, PAFAH1B3, VWA7, SPOCD1, MARCHF7, SNRPE, ANXA2, SKIC2, POLD1, NELFE, AUNIP, NBEAL2, DYNLT4, PAXBP1, HMGB2, C2CD2, BTBD19, SAR1B,
RHEB, FOXK1, FDPS, RAB5A, POTEE, ESYT2, EFHB, TRAPPC9, PEX3, ORC4, MBD5, KHSRP, EIF2AK3, ADAT2, ABCB6, MTMR14, HMGN4, DDX41, GET3, GBX1, TICRR, OR4F21, HAGH, FAHD1, CDK4,
STX18, PDCD6IP, GTF2H4, STX4, RAD23A, POFUT4, SCAMP3, PPP1R12C, POLR3A, MAPRE2, CWC25, ABT1, ZNF165, TMEM222, SEC61A2, POP7, AP1M1, ZNF263, UBA52, TBC1D17, ANKRD36, AKT1S1, PNO1, HDAC1, HARS2,
HARS1, SGO1, STAM, EIF4B, DCAF4, SLC24A1, INTS14, DOLPP1, PPOX, CYRIB, CHUK, ZNF260, CLSPN, CALM2, ZMPSTE24, TNFSF9, MAN2C1, HEXA, ZSCAN22, SIKE1, DIP2A, ATP5MC2, SRSF6, SNAPC5, SETDB2
